glutathione metabolic process
Homo sapiens, Harmonizome dataset GO Biological Process Annotations 2025

The chemical reactions and pathways involving glutathione, the tripeptide glutamylcysteinylglycine, which acts as a coenzyme for some enzymes and as an antioxidant in the protection of sulfhydryl groups in enzymes and other proteins; it has a specific role in the reduction of hydrogen peroxide (H2O2) and oxidized ascorbate, and it participates in the gamma-glutamyl cycle. (Gene Ontology, GO_0006749)

Link: http://amigo.geneontology.org/amigo/term/GO:0006749
Set type: biological process
Association: gene-biological process associations from curated gene annotations
Measurement: association by literature curation

Genes (39):
- GSTT1 (glutathione S-transferase theta 1)
- GSTO1 (glutathione S-transferase omega 1)
- GGT7 (gamma-glutamyltransferase 7)
- GSTA1 (glutathione S-transferase alpha 1)
- GSTP1 (glutathione S-transferase pi 1)
- MMACHC (metabolism of cobalamin associated C)
- GSR (glutathione-disulfide reductase)
- GSTM3 (glutathione S-transferase mu 3)
- MGST2 (microsomal glutathione S-transferase 2)
- CHAC1 (ChaC glutathione specific gamma-glutamylcyclotransferase 1)
- HPGDS (hematopoietic prostaglandin D synthase)
- SOD1 (superoxide dismutase 1)
- GPX1 (glutathione peroxidase 1)
- GCLC (glutamate-cysteine ligase catalytic subunit)
- OPLAH (5-oxoprolinase, ATP-hydrolysing)
- GLRX2 (glutaredoxin 2)
- GSTA2 (glutathione S-transferase alpha 2)
- GSTK1 (glutathione S-transferase kappa 1)
- GSTT4 (glutathione S-transferase theta 4)
- GSTM4 (glutathione S-transferase mu 4)
- GSTO2 (glutathione S-transferase omega 2)
- ETHE1 (ETHE1 persulfide dioxygenase)
- GSTZ1 (glutathione S-transferase zeta 1)
- GSTT2B (glutathione S-transferase theta 2B)
- HAGH (hydroxyacylglutathione hydrolase)
- GSTM2 (glutathione S-transferase mu 2)
- DPEP1 (dipeptidase 1)
- GCLM (glutamate-cysteine ligase modifier subunit)
- GSTA4 (glutathione S-transferase alpha 4)
- UBL4A (ubiquitin like 4A)
- GSTM5 (glutathione S-transferase mu 5)
- GSTA3 (glutathione S-transferase alpha 3)
- GSTT2 (glutathione S-transferase theta 2 (gene/pseudogene))
- CHAC2 (ChaC glutathione specific gamma-glutamylcyclotransferase 2)
- GSTA5 (glutathione S-transferase alpha 5)
- GGT5 (gamma-glutamyltransferase 5)
- GSTM1 (glutathione S-transferase mu 1)
- GGT1 (gamma-glutamyltransferase 1)
- CTNS (cystinosin, lysosomal cystine transporter)
